Organism: Homo sapiens
Source: miEAA, miRWalk GO mature

microRNAs (25):
- hsa-miR-320a-3p
- hsa-miR-215-5p
- hsa-miR-7-5p
- hsa-miR-128-3p
- hsa-miR-25-3p
- hsa-miR-331-3p
- hsa-miR-27b-3p
- hsa-let-7a-5p
- hsa-miR-32-5p
- hsa-miR-129-2-3p
- hsa-miR-146a-5p
- hsa-miR-192-5p
- hsa-miR-122-5p
- hsa-miR-1245a
- hsa-miR-324-5p
- hsa-miR-193b-3p
- hsa-miR-34a-5p
- hsa-miR-1-3p
- hsa-miR-218-5p
- hsa-miR-484
- hsa-let-7b-5p
- hsa-miR-17-5p
- hsa-miR-30a-5p
- hsa-miR-615-3p
- hsa-miR-455-3p

microRNA set: GO0032465 regulation of cytokinesis
